Gene set: FOS_ENCODE
Species: Homo sapiens
Database: Enrichr library ENCODE and ChEA Consensus TFs from ChIP-X
Set type: target genes near binding peaks of a transcription factor in ChIP experiments

Genes (637):
AAMP, AARS1, ABCA11P, ABCA15P, ABCB8, ABHD2, ABL1, ABTB2, ACAP2, ACOT8, ACTL6A, ACTMAP, ADGRF3, AEN, AFF4, AGFG2, AGPAT1, AK2, AKAP8L, AKTIP, ALDH6A1, ALKBH6, ALKBH7, ANAPC5, ANKHD1,
ANKHD1-EIF4EBP3, ANKRD12, ANKZF1, ANP32E, AP2A1, AP5Z1, APEX1, ARHGAP19, ARHGAP19-SLIT1, ARID4A, ARL16, ARMC1, ARMH1, ASF1B, ASPM, ATF4, ATG9A, ATP5F1B, ATP5IF1, ATP5MC1, ATP6V0D1, ATPAF2, BABAM1, BAZ1B, BCAS3,
BCL2L1, BLOC1S1, BLOC1S1-RDH5, BPGM, BUB3, C1QTNF6, C5orf22, CALR, CAMTA1, CAPN2, CBX5, CCDC159, CCDC61, CCNG2, CCNL2, CCT3, CCT6A2P, CCT7, CDC14B, CDC23, CDCA2, CDCA3, CDK2AP2, CDK4, CENPA,
CENPF, CENPM, CEP89, CHAF1A, CHCHD2, CHCHD6, CHD6, CHEK2, CKS1B, CLCN6, CLCN7, CNEP1R1, CNOT1, CNOT3, CNPY3, COMMD9, COPZ1, COQ7, COQ8A, COTL1, CREB3L2, CREBRF, CTNNAL1, CTTNBP2NL, CUTA,
CYLD, CYP2R1, CYTH2, DAPK3, DAZAP2, DCAF11, DCAF15, DCAF4, DCAF7, DCAKD, DCTN4, DCUN1D4, DDA1, DDX39A, DDX50, DGCR8, DHCR7, DNAAF3, DNAJB11, DNAJB5, DNM2, DOLPP1, DRC10, DRC3, DROSHA,
DUSP10, DVL2, EFCAB11, EFNB2, EIF2AK3, EIF3F, EIF4A1, EIF5, ELAC2, ELP4, EMP3, ENSA, EPB41, ERCC2, ERCC8, ERG28, ERI3, ETV5, EVI5L, F11R, FAAP24, FAM111B, FAM161A, FAM184A, FAM204A,
FANCF, FAR1, FBXO11, FBXO24, FBXO5, FDFT1, FER, FKBP14, FLAD1, FNBP4, FOSL2, FRMD5, FRYL, G3BP1, G6PC3, GADD45A, GALNT18, GATAD2A, GATAD2B, GBA1LP, GBF1, GET3, GET4, GID4, GLA,
GLCCI1, GLO1, GLRX5, GOLPH3L, GOLT1B, GOT1, GPR108, GPX4, GRK6, GSK3B, GTF2H1, GTF2IRD1, GTPBP1, H1-4, H2AC11, H2AC12, H2AC15, H2AC25, H2AC4, H2AC7, H2AJ, H2AX, H2AZ2, H2BC11, H2BC12,
H2BC15, H2BC26, H2BC5, H2BC7, H3-3B, H3C1, H3C2, H3C4, H4C1, HBP1, HDAC1, HDGFL2, HERC3, HEXA, HEXA-AS1, HGS, HJURP, HLTF, HMGB1, HMGCR, HMGCS1, HMMR, HNRNPA1, HNRNPA1P10, HNRNPAB,
HNRNPC, HNRNPH2, HNRNPK, HNRNPR, HNRNPUL1, HNRNPUL2, HNRNPUL2-BSCL2, HOMEZ, HPS5, HSCB, HSF2, HSP90B1, HSPA5, HSPB6, HSPBAP1, HSPD1, HSPE1, HSPE1-MOB4, HYCC1, IARS1, IBTK, IFT27, IL6ST, ILF2, IMMP1L,
INCENP, ING1, INSIG1, ISCA2, ISG20, ISOC2, JPT1, JPT2, JUP, KAT5, KAT6B, KAT7, KATNB1, KBTBD8, KCNAB2, KCTD9, KDM4A, KDM4B, KDM4C, KHSRP, KIAA0319L, KIF18B, KIF1B, KIF24, KLF10,
KLF5, KLF6, KLHDC10, KLHL25, KMT2A, KMT2E, KMT5A, KMT5C, KPNA2, KPNB1, LAMP1, LAPTM4A, LBR, LCA5, LCMT1, LENG1, LIN37, LIN52, LMAN2, LMNA, LNX2, LOC100129917, LOC100506713, LOC100507373, LOC148413,
LOC339874, LOC440600, LOC644656, LPXN, LRCH4, MACO1, MAF1, MANF, MAP3K11, MAP3K3, MARCHF2, MATCAP1, MBOAT2, MCCC1, MELTF, METTL13, METTL17, MFSD12, MIR22HG, MIR3143, MIR3651, MIR3652, MIR4258, MIR4479, MIR4645,
MIR638, MORF4L2, MPND, MPRIP, MPV17, MPV17L2, MPZL1, MROH8, MRPS30, MRTFA, MSANTD4, MSMO1, MTHFD2, MTHFR, MTMR12, MTMR4, MTOR, MTR, MXD1, MYH9, NAIF1, NBR1, NDUFAF2, NDUFAF8, NEK7,
NEMP1, NF2, NFATC2IP, NFE2L1, NFKBIB, NGDN, NIPAL3, NLK, NMT1, NOL6, NPHP4, NPTN, NRDC, NUBP2, NUCB2, NUDT16, NUDT18, NUDT2, NUMB, OGDH, OIP5-AS1, OLMALINC, OPA3, ORMDL2, OS9,
OSBP, OSBPL2, OSGEP, OXSR1, P4HB, PABPN1, PAN2, PC, PCLAF, PCNX3, PDE6D, PDK2, PDZD7, PET100, PHPT1, PHTF2, PIK3R3, PIP4P1, PITRM1, PJA2, PLEKHA8, PLEKHH3, PNKD, PNPO, PNRC2,
POC5, PODNL1, POGLUT3, POLD4, POLR1D, PPBPP2, PPFIBP1, PPIA, PPM1B, PPP1R3F, PPP2R5A, PPP6R3, PRADC1, PRECSIT, PRKACA, PRMT1, PROSER3, PRR11, PRR12, PRR13, PRR14, PSAT1, PSMA3-AS1, PSMA5, PSMB3,
PSMD4, PTBP1, PTMA, PWWP2A, PYCR2, RAB11B, RAB3A, RAB40C, RAB4B, RAB4B-EGLN2, RAB5B, RAD51B, RAD9A, RAP2B, RBM15, RBM27, RBM4, RBM42, RECQL, RERE, RFWD3, RFX1, RHOQ, RHPN1, RHPN1-AS1,
RIMOC1, RMI1, RNASEK, RNASEK-C17orf49, RND1, RNF13, RNF181, RNF34, RNF5P1, RNF6, RP2, RPLP0, RPN2, RPS6KA5, RRAGC, RRM2, RTN4, RUMY1, RUMY2, RUMY4, RUVBL1, S100A2, SACK1D, SARNP, SCAI,
SCARNA13, SEL1L, SELENOI, SERTAD1, SFPQ, SFXN3, SFXN5, SH3GL1, SHARPIN, SHC1, SHTN1, SIRT2, SKA2, SLC11A2, SLC25A19, SLC25A25, SLC25A28, SLC25A38, SLC25A42, SLC25A45, SLC26A2, SLC2A8, SLC46A3, SLC49A4, SMARCA2,
SMCO4, SNHG10, SNORA50C, SNORA84, SNORD104, SNORD59A, SNRPA, SOCS5, SP1, SP2, SP3, SPAG7, SPAG9, SPATA12, SPATC1L, SPMIP3, SPRYD3, SPSB3, SPTLC2, SSR3, STAT3, STAT6, STIP1, STK40, STPG1,
STT3A, STX5, SUCO, SWSAP1, SYVN1, TARS2, TBC1D10B, TBCCD1, TCEANC, TCERG1, TDP1, TDRKH, TEDC1, TEPSIN, TES, TFPI, THAP9, THOC6, TICRR, TLE3, TM4SF19, TM4SF19-DYNLT2B, TMBIM6, TMEM160, TMEM161A,
TMEM205, TMEM245, TMEM53, TMEM60, TMEM94, TMEM97, TMPO, TMTC4, TNFRSF12A, TNRC6B, TOB1, TOB2, TOM1, TOM1L2, TOMM40, TOP2A, TOR1AIP2, TPCN1, TPD52L2, TPP1, TPX2, TRAF2, TRAFD1, TRIB1, TRIM25,
TRIP10, TRMO, TSACC, TTBK2, TTC41P, TTF2, TTLL5, TUBB4B, TUBG2, TXNIP, TYK2, UBALD1, UBALD2, UBC, UGP2, USP5, UVRAG, VCP, VIM, VPS11, VWA5A, WASF2, WBP1, WBP2, WDCP,
WDR81, WHAMM, XAB2, XIST, XPO1, XRCC3, YBX1, YJU2, ZBED5, ZBTB20, ZBTB40, ZBTB5, ZBTB7B, ZFP91, ZFP91-CNTF, ZFYVE21, ZMYM2, ZMYND8, ZNF138, ZNF143, ZNF436, ZNF436-AS1, ZNF564, ZNF574, ZNF678,
ZNF680, ZNF687, ZNF689, ZNF695, ZNF76, ZNF77, ZNF774, ZNF775, ZNF8, ZSCAN20, ZSWIM3, ZSWIM4
